Organism: Homo sapiens
Source: GenCC gene-disease validity submissions

Genes (1):
- POLA1 (DNA polymerase alpha 1, catalytic subunit): moderate (x-linked, Ambry Genetics); moderate (x-linked, ClinGen) PMID:27019227 PMID:31672938; strong (x-linked, Labcorp Genetics (formerly Invitae)) PMID:27019227 PMID:28407217; supportive (x-linked, Orphanet) PMID:27019227; 2 more

Disease: X-linked reticulate pigmentary disorder
Identifier: MONDO:0010523
